Organism: Mus musculus
Source: MSigDB 2026.2.Mm, Mammalian Phenotype Ontology

Members (21):
- Cisd2 (CDGSH iron sulfur domain 2)
- Cldn12 (claudin 12)
- Clstn3 (calsyntenin 3)
- Enam (enamelin)
- Gatm (glycine amidinotransferase (L-arginine:glycine amidinotransferase))
- Gnas (GNAS complex locus)
- Gpd2 (glycerol phosphate dehydrogenase 2, mitochondrial)
- Htr2c (5-hydroxytryptamine (serotonin) receptor 2C)
- Lpar1 (lysophosphatidic acid receptor 1)
- Pfas (phosphoribosylformylglycinamidine synthase (FGAR amidotransferase))
- Pparg (peroxisome proliferator activated receptor gamma)
- Prcp (prolylcarboxypeptidase (angiotensinase C))
- Prep (prolyl endopeptidase)
- Ptp4a3 (protein tyrosine phosphatase 4a3)
- Pycr2 (pyrroline-5-carboxylate reductase family, member 2)
- Samd4 (sterile alpha motif domain containing 4)
- Sdc3 (syndecan 3)
- Slc2a4 (solute carrier family 2 (facilitated glucose transporter), member 4)
- Slc6a8 (solute carrier family 6 (neurotransmitter transporter, creatine), member 8)
- Smc6 (structural maintenance of chromosomes 6)
- Twsg1 (twisted gastrulation BMP signaling modulator 1)

Set: MP_DECREASED_BODY_MASS_INDEX
less than normal average of a measure of weight for height
Exact source: MP:0006086
